PENTOBARBITAL SODIUM
Homo sapiens, DGIdb

Targets (20):
- GABRA1 (gamma-aminobutyric acid type A receptor subunit alpha1): positive modulator; ChEMBL, TEND, TTD, TdgClinicalTrial
- GABRB2 (gamma-aminobutyric acid type A receptor subunit beta2): positive modulator; ChEMBL
- CHRNA7 (cholinergic receptor nicotinic alpha 7 subunit): TEND, TdgClinicalTrial
- GABRA4 (gamma-aminobutyric acid type A receptor subunit alpha4): positive modulator; ChEMBL, TEND, TdgClinicalTrial
- GABRA6 (gamma-aminobutyric acid type A receptor subunit alpha6): positive modulator; ChEMBL, TEND, TdgClinicalTrial
- GABRD (gamma-aminobutyric acid type A receptor subunit delta): positive modulator; ChEMBL
- GABRB1 (gamma-aminobutyric acid type A receptor subunit beta1): positive modulator; ChEMBL
- GABRA2 (gamma-aminobutyric acid type A receptor subunit alpha2): positive modulator; ChEMBL, TEND, TdgClinicalTrial
- GABRP (gamma-aminobutyric acid type A receptor subunit pi): positive modulator; ChEMBL
- GRIA2 (glutamate ionotropic receptor AMPA type subunit 2): TEND, TdgClinicalTrial
- GABRG1 (gamma-aminobutyric acid type A receptor subunit gamma1): positive modulator; ChEMBL
- CHRNA4 (cholinergic receptor nicotinic alpha 4 subunit): TEND, TdgClinicalTrial
- GABRA5 (gamma-aminobutyric acid type A receptor subunit alpha5): positive modulator; ChEMBL, TEND, TdgClinicalTrial
- GABRE (gamma-aminobutyric acid type A receptor subunit epsilon): positive modulator; ChEMBL
- GRIK2 (glutamate ionotropic receptor kainate type subunit 2): TEND, TdgClinicalTrial
- GABRB3 (gamma-aminobutyric acid type A receptor subunit beta3): positive modulator; ChEMBL
- GABRG2 (gamma-aminobutyric acid type A receptor subunit gamma2): positive modulator; ChEMBL
- GABRQ (gamma-aminobutyric acid type A receptor subunit theta): positive modulator; ChEMBL
- GABRG3 (gamma-aminobutyric acid type A receptor subunit gamma3): positive modulator; ChEMBL
- GABRA3 (gamma-aminobutyric acid type A receptor subunit alpha3): positive modulator; ChEMBL, TEND, TdgClinicalTrial
